Organism: Homo sapiens
Source: Harmonizome dataset HMDB Metabolites of Enzymes
Set type: metabolite
Association: protein-metabolite associations by manual literature curation
Measurement: association by literature curation

Genes (34):
DGAT1, LIPC, DGAT2, CPT1B, MOGAT3, CEL, LPL, PNLIPRP2, LIPG, LIPE, MOGAT1, PLB1, APOA1, APOA4, CD36, SLC27A1, PNPLA4, PNLIP, CPT1A, PNPLA3, PNLIPRP1, APOE, MOGAT2, LIPA, APOB,
CES1, MTTP, CETP, CPT2, P4HB, APOC3, MGLL, LIPF, APOA5

Gene set: TG(20:4(5Z,8Z,11Z,14Z)/18:0/22:5(7Z,10Z,13Z,16Z,19Z))
Link: http://www.hmdb.ca/metabolites/HMDB54053
